Organism: Homo sapiens
Source: miEAA, GO Annotations indirect mature

microRNAs (28):
hsa-miR-1207-5p, hsa-miR-1237-5p, hsa-miR-1321, hsa-miR-2277-5p, hsa-miR-3148, hsa-miR-3184-5p, hsa-miR-423-5p, hsa-miR-4270, hsa-miR-4441, hsa-miR-4488, hsa-miR-4649-5p, hsa-miR-4688, hsa-miR-4697-5p, hsa-miR-4739, hsa-miR-4756-5p, hsa-miR-4763-3p, hsa-miR-486-3p, hsa-miR-5090, hsa-miR-570-3p, hsa-miR-6721-5p, hsa-miR-6729-5p, hsa-miR-6743-5p, hsa-miR-6754-5p, hsa-miR-6775-5p, hsa-miR-6805-5p,
hsa-miR-7106-5p, hsa-miR-744-5p, hsa-miR-766-5p

microRNA set: optic cup morphogenesis involved in camera-type eye development (GO:0002072)
